# extrinsic component of cytoplasmic side of plasma membrane

Organism: Canis lupus familiaris
Source: Gene Ontology annotations
Aspect: cellular component
Evidence codes: IBA biological aspect of ancestor; IEA electronic annotation

The component of a plasma membrane consisting of gene products and protein complexes that are loosely bound to its cytoplasmic surface, but not integrated into the hydrophobic region.

Genes annotated directly (1):
- PLEKHA4 (pleckstrin homology domain containing A4): is active in, IBA | located in, IEA

Genes annotated directly: is active in, IEA (4):
- JAK1 (Janus kinase 1)
- JAK2 (Janus kinase 2)
- JAK3 (Janus kinase 3)
- MYD88 (MYD88 innate immune signal transduction adaptor)

Further genes annotated to more specific terms (34):
A0A8I3PWP4 A0A8I3QD34 A0A8I3RYN2 GNA11 GNA12 GNA13 GNA14 GNA15 GNAI1 GNAI2 GNAI3 GNAL GNAO1 GNAQ GNAS GNAT1 GNAT2 GNAT3 GNAZ GNB1 GNB2 GNB3 GNB4 GNG11 GNG13
GNG14 GNG2 GNG3 GNG4 GNG8 GNGT1 GNGT2 GPR88 LOC119877015

Identifier: GO:0031234
Synonyms: extrinsic to internal leaflet of plasma membrane; extrinsic to internal side of plasma membrane
Parent terms: is a extrinsic component of plasma membrane; part of cytoplasmic side of plasma membrane
Child terms with annotated genes: heterotrimeric G-protein complex (34)
